# WAY-655953

Organism: Homo sapiens
Source: Probes & Drugs

Targets (5):
- F2 (coagulation factor II, thrombin): biochemical pActivity 5.0
- MMP2 (matrix metallopeptidase 2): biochemical pActivity 4.05
- PSMD14 (proteasome 26S subunit, non-ATPase 14): biochemical pActivity 4.33
- TGR: biochemical pActivity 4.8
- USP2 (ubiquitin specific peptidase 2): biochemical pActivity 4.55
